isotype switching to IgE isotypes (GO:0048289)
Mus musculus, miEAA, GO Annotations indirect mature

microRNAs (11):
mmu-miR-34b-5p mmu-miR-23a-3p mmu-miR-3084-3p mmu-miR-9-5p mmu-miR-34a-5p mmu-miR-712-5p mmu-miR-210-3p mmu-miR-205-5p mmu-miR-127-3p mmu-miR-26a-5p mmu-miR-34c-5p
